Organism: Mus musculus
Source: MSigDB 2026.2.Mm, Mammalian Phenotype Ontology

Members (434):
2700049A03Rik, 4930453N24Rik, Acvrl1, Adam10, Adgrf2, Agpat2, Akap13, Aldh1a2, Alg10, Alkbh1, Alpl, Alx1, Alx3, Ambn, Amelx, Amtn, Ankmy2, Antxr1, Ap2b1, Apaf1, Aph1a, Arb2a, Arhgap29, Arid3b, Arl6,
Arpc1a, Arpc5, Atp11a, Atp1b1, B3glct, B9d2, Barx1, Baz1b, Bcl11b, Bmp7, Bmper, Bnc2, Cask, Ccdc154, Ccl2, Ccm2, Ccn2, Ccp110, Cdh5, Cdk13, Cdkn1c, Cdon, Cenpa, Chd7, Chrd,
Chst14, Chuk, Clcn5, Clcn7, Cnnm4, Col10a1, Col11a1, Col1a1, Col2a1, Cpne7, Cpox, Crim1, Crk, Crkl, Csf1, Csf1r, Csgalnact1, Csk, Csnk2a1, Ctnnb1, Ctsk, Det1, Dhcr7, Dhrs3, Dip2a,
Disp1, Dkk1, Dlc1, Dlg1, Dlx2, Dlx5, Dlx6, Dmp1, Dph1, Dsp, Dspp, Dync2i1, Ece1, Eda, Edar, Edn1, Ednra, Ednrb, Efnb1, Efnb2, Egfr, Ehbp1, Elp1, Emsy, Enam,
Eng, Esrp1, Eya1, Faf2, Fam20a, Fam20c, Fam83h, Fbxl19, Fgf10, Fgf16, Fgf18, Fgf8, Fgf9, Fgfr1, Fgfr2, Flna, Flvcr1, Folr1, Fos, Foxa2, Foxc1, Foxc2, Foxe1, Foxf2, Foxg1,
Foxh1, Foxi3, Foxn3, Foxo1, Fras1, Frem2, Frs2, Fst, Fuz, Gab1, Gad1, Gas1, Gas2l2, Gata3, Gbx2, Gcm2, Gja1, Gli2, Gli3, Glmn, Gng5, Golgb1, Got2, Grb2, Grhl3,
Gsc, Gsk3b, Gskip, Gtf2i, Gtf2ird1, Hacd2, Hand2, Hapln1, Hdac7, Hectd1, Hes1, Hesx1, Hhat, Hhex, Hic1, Hif1a, Hira, Hoxa1, Hoxa2, Hoxa3, Hsd17b7, Hyal2, Ibsp, Ift122, Ift140,
Ift172, Ift43, Ift88, Ihh, Il1r1, Impa1, Inpp5e, Ipo9, Irf6, Irx1, Isl1, Isyna1, Itga11, Itgav, Itgb1, Itgb8, Jag2, Kat6a, Kat7, Kcnh2, Kcnj13, Kcnj2, Kctd5, Kdf1, Kdr,
Kif3a, Krit1, Lama3, Lama5, Lats2, Lef1, Lemd2, Lhx8, Lipt2, Loxl3, Lrp4, Lrp6, Lrrc32, Ltbp1, Ltbp3, Luzp1, Mafb, Map3k11, Map3k7, Mapk7, Mast4, Mdh1, Mecom, Med12, Med23,
Mef2c, Memo1, Men1, Mib1, Mitf, Mmachc, Mmp14, Mmp20, Mn1, Mnt, Morc2a, Mrtfb, Msx1, Msx2, Mthfd1l, Mycn, Myh10, Ncoa6, Ncstn, Nectin1, Nedd4, Nf2, Nfe2l2, Nfib, Nfic,
Nkx2-3, Nkx2-5, Nodal, Nog, Notch1, Notum, Nphp3, Nr6a1, Nrp1, Nsmce2, Ntn1, Nubp2, Odaph, Opa1, Osr2, Ostm1, Otud7a, Otulin, Otx2, Ovol2, Pak1ip1, Pax3, Pax6, Pax7, Pax9,
Pbx1, Pcgf1, Pcnp, Pcnt, Pcsk6, Pdgfc, Pdgfra, Pdhb, Pdpk1, Pds5a, Pds5b, Pgap1, Pgm1, Phc1, Pibf1, Pigq, Pitx1, Pitx2, Pkd1, Pkdcc, Pkn2, Plxnd1, Por, Postn, Prdm1,
Prdm16, Prickle1, Prrc2b, Prrx1, Psmg1, Psph, Ptch1, Pthlh, Rad17, Rad9a, Ranbp1, Rasa1, Rax, Rdh10, Recql4, Relt, Rere, Rev3l, Rfng, Ripk4, Ripply3, Rogdi, Ror2, Rpgrip1l, Rps6ka3,
Rpsa, Rspo2, Runx2, Rxra, Sass6, Satb2, Sc5d, Schip1, Setd2, Sfmbt2, Sfn, Sgpl1, Sh3pxd2a, Shh, Shox2, Sim2, Six1, Six2, Six3, Slc13a4, Slc24a4, Slc30a9, Slc32a1, Slc39a1, Slc39a4,
Slc4a2, Slc4a4, Slc8a1, Smad1, Smad2, Smad5, Smad7, Smg1, Smg9, Smo, Smpd3, Snai2, Snx10, Sostdc1, Sox11, Sox2, Sox5, Sox9, Sp3, Sp6, Sp8, Specc1l, Spi1, Spry2, Src,
Ssu2, Stag1, Stk11, Stt3b, Supv3l1, Tbc1d32, Tbx1, Tbx10, Tbx2, Tbx20, Tbx3, Tcf7l2, Tcirg1, Tcof1, Tdg, Tfap2a, Tgds, Tgfb1, Tgfb2, Tgfb3, Tgfbr3, Thap11, Tmem107, Tmem70, Tnfrsf11a,
Tnfsf11, Tnn, Traf6, Trp63, Trpm6, Trps1, Tshz1, Ttn, Tulp3, Twsg1, Ube2f, Ubr5, Uggt1, Uhrf1, Uqcc3, Urm1, Usb1, Vangl2, Vax1, Vcan, Vegfa, Vezf1, Vhl, Wdr11, Wdr19,
Wdr72, Wiz, Wnt10a, Zeb1, Zeb2, Zfhx4, Zic3, Zmiz1, Zmym2

Gene set: MP_ABNORMAL_CRANIOFACIAL_DEVELOPMENT
anomaly in the process of forming the face and/or cranium
Exact source: MP:0003935
